Gene list: TG(22:1(13Z)/18:3(9Z,12Z,15Z)/22:4(7Z,10Z,13Z,16Z))
Species: Homo sapiens
Database: Harmonizome dataset HMDB Metabolites of Enzymes
Link: http://www.hmdb.ca/metabolites/HMDB51807
Set type: metabolite
Association: protein-metabolite associations by manual literature curation
Measurement: association by literature curation

Genes (34):
APOA4, PNLIPRP2, LIPG, APOA5, PNLIPRP1, DGAT2, APOE, CEL, SLC27A1, APOA1, MTTP, MOGAT1, APOB, LIPF, CD36, PNPLA4, PNLIP, APOC3, P4HB, MOGAT3, CPT2, LIPC, CPT1B, CPT1A, LPL,
MGLL, DGAT1, LIPA, CES1, CETP, PLB1, LIPE, MOGAT2, PNPLA3
